# nucleic acid transport

Organism: Homo sapiens
Source: Harmonizome dataset GO Biological Process Annotations 2025
Set type: biological process
Association: gene-biological process associations from curated gene annotations
Measurement: association by literature curation

The directed movement of nucleic acids, single or double-stranded polynucleotides involved in the storage, transmission and transfer of genetic information, into, out of or within a cell, or between cells, by means of some agent such as a transporter or pore. (Gene Ontology, GO_0050657)

Genes (9):
NXF2, SIDT1, YBX1, RTRAF, RBFOX1, ATXN2, HNRNPA2B1, SIDT2, CKAP5

Link: http://amigo.geneontology.org/amigo/term/GO:0050657
